Gene signatures from one study
Organism: Homo sapiens
Source: MSigDB 2026.2.Hs, chemical and genetic perturbations
Publication: Ivanova NB et al., PMID 12228721

Mechanisms regulating self-renewal and cell fate decisions in mammalian stem cells are poorly understood. We determined global gene expression profiles for mouse and human hematopoietic stem cells and other stages of the hematopoietic hierarchy. Murine and human hematopoietic stem cells share a number of expressed gene products, which define key conserved regulatory pathways in this developmental system. Moreover, in the mouse, a portion of the genetic program of hematopoietic stem cells is shared with embryonic and neural stem cells. This overlapping set of gene products represents a molecular signature of stem cells.

IVANOVA_HEMATOPOIESIS_EARLY_PROGENITOR
Genes in the expression cluster 'Early Progenitors Shared': up-regulated in hematopoietic progenitors from adult bone marrow and from fetal liver. Source: Excel Table 2S: Expression Cluster=Early Progenitors Shared. Study organism: Mus musculus.
455 genes: AARS1, ABCC4, ABHD11, ABHD17C, ABITRAM, ABL2, ABRACL, ACSM2B, ADAMTSL1, ADGRG3, AFG2B, AHCY, AK4, AKR1B10, ALDH7A1, ALKBH1, ALS2, ANAPC11, ANKLE2, ANKRD23, ANKRD45, ARCN1, ARHGAP6, ARL2, ARMCX4, ARSB, ASRGL1, ATG10, ATPAF1, B3GALT6, B4GALT4, BBOF1, BBS4, BCKDHA, BCKDHB, BCL2, BCOR, BEX4, BFSP2, BRI3BP, BZW2, C14orf93, C8orf48, C9orf85, CAND1, CBFB, CCDC22, CCDC8, CCDC86, CCT4, CD34, CD69, CDCA7L, CDK4, CDK6, CENPM, CENPV, CFAP418, CHD5, CHML, CHN2, CILK1, CLASP1, CLUH, CMTM7, CMTR2, COMMD1, COMMD7, COX15, CPSF3, CRB3, CRELD2, CRTAC1, CRYZL1, CSRP1, CST7, CTDSPL2, CTNNBL1, CTPS2, CUL2, CUX1, CYB5B, DAPP1, DBT, DCP2, DCTD, DCUN1D4, DDX18, DDX28, DDX31, DDX51, DDX59, DEPTOR, DGCR2, DHCR7, DHX9, DICER1, DIMT1, DIRAS2, DIS3L, DLAT, DMAC2, DNAJC15, DPAGT1, DPH5, DTNBP1, DUSP19, DYNLRB1, ECHDC3, EEF2KMT, ELOVL5, ELP3, ELP6, EMILIN1, ESD, EXOG, EXTL2, FAM90A2P, FASTKD1, FBXO45, FDX1, FGF3, FMC1, FOXK1, FPGS, FSAF1, FUT7, FYTTD1, FZD7, G3BP1, G6PC3, GALK2, GART, GATB, GBP4, GCSH, GEMIN4, GGCT, GID4, GLB1, GMDS, GMPS, GNA15, GNB4, GNPNAT1, GNPTAB, GOPC, GORASP2, GPATCH4, GRIA3, GSTM4, GSTO1, GTF2A1L, GTF2I, GTPBP10, H2AZ2, HDHD2, HEG1, HERC6, HIBADH, HIF1AN, HPN, HROB, HSF2BP, HSPA1A, HSPA9, ICE2, IDH2, IFTAP, IL36B, ILF3, IMPA2, ING5, IP6K2, IRX2, KCNK12, KCTD18, KDM2B, KIF21A, KLHDC9, KLHL5, KYAT3, L3MBTL3, LBP, LCLAT1, LCORL, LDLRAD3, LMF1, LPAR6, LRP12, LRRC34, LRRC59, LSM11, LUC7L, LXN, LYPLAL1, LYSMD4, MACROD1, MACROH2A1, MANBA, MANF, MAP1A, MARS2, MCEE, MCM3, MCMBP, MDH1, MED14, METTL16, MGAT2, MGAT5, MIR221, MIS18BP1, MLEC, MMD, MRPL44, MRPL45, MRPS12, MRPS26, MRPS27, MRPS30, MTMR4, MTMR7, MTRF1, MYB, NAA60, NAXD, NKG7, NLN, NME2, NOLC1, NPEPL1, NRBF2, NRROS, NUCLEOLIN, NUMBL, NUP42, NUP62, NXPH4, OBI1, ODF2L, OGFOD3, OGFR, OPN3, OXCT1, P2RY14, P3R3URF, PACC1, PAK1, PALS2, PANK1, PAOX, PAQR7, PARD3B, PARP1, PARP8, PATZ1, PDAP1, PDIA5, PDP2, PDXK, PDZPH1P, PEX39, PEX7, PFAS, PFDN4, PGM3, PHF14, PINX1, PITPNC1, PLD6, PLEKHA4, POGLUT1, POGLUT2, POLI, POLR1H, PPA1, PPAN, PPFIBP1, PPID, PPIF, PPM1F, PPP1R11, PPP1R13B, PPP1R14B, PPRC1, PRDX1, PREP, PRKDC, PRKRA, PRMT2IP, PRMT6, PRPF4, PRPF40A, PRPSAP1, PRR3, PRTN3, PSD4, PSMA8, PSMB10, PTF1A, PTGER3, QDPR, RABGGTA, RAMP3, RAPGEF3, RASL10A, RBM19, RBM28, RBM34, RCC2, RETSAT, REXO5, RFX7, RIOX2, RIPK1, RIPK3, RMDN2, RNASEH1, RNF130, RNF157, RNMT, RPGR, RPL18, RPL22, RPS20, RPS6KA5, RRP7A, RSRC1, S100A1, SAE1, SDAD1, SDR9C7, SEC23IP, SEC61A1, SEPTIN11, SEPTIN6, SESN3, SF3A2, SFXN2, SH2D5, SHISA2, SHISA7, SHMT1, SINHCAF, SIRT3, SLC10A7, SLC22A17, SLC22A3, SLC25A15, SLC25A53, SLC35A1, SLC35B2, SLC38A10, SLC4A8, SLC60A1, SLC6A20, SLCO3A1, SLF1, SLITRK1, SMIM30, SMN2, SMUG1, SNAPC1, SNAPC2, SNAPC5, SNHG7, SNRPB2, SNX8, SNX9, SOCS6, SOSTDC1, SPAST, SPN, SPPL2A, SPR, SPRED2, SRD5A1, SRF, SRP68, STAM, STRN4, STYX, SUCLA2, SUGCT, SUPT20H, SUPV3L1, SUV39H2, SYCE2, TAF15, TAGLN2, TCHHL1, TDRD3, TDRKH, TEN1, TESPA1, TFB2M, TIGAR, TLCD3A, TMED10, TMED4, TMEM161A, TMEM201, TMEM218, TMEM248, TMEM250, TMEM98, TOX, TRABD2B, TRAK1, TRIM13, TRMT2B, TTF2, TTLL4, TTLL9, TUBGCP5, TXNDC12, UBASH3A, UBE2Q1, UBE2Q2, UBE3A, UFM1, UMPS, UQCC1, UQCC3, UQCC4, URM1, UTP6, VAPB, VARS2, VIPR2, VMA21, VPS11, VPS33B, WDFY4, WDR12, WDR36, WEE1, XKR8, YLPM1, ZDHHC9, ZMYM3, ZNF213, ZNF383, ZNF536, ZNF607, ZNF611, ZNF708, ZNF787, ZNF830, ZNRF2, ZRANB1, ZRANB3, ZWINT, ZZZ3

IVANOVA_HEMATOPOIESIS_INTERMEDIATE_PROGENITOR
Genes in the expression cluster 'Intermediate Progenitors Shared': up-regulated in hematopoietic intemediate progenitor cells from adult bone marrow and fetal liver. Source: Excel Table 2S: Expression Cluster=Intermediate Progenitors Shered. Study organism: Mus musculus.
135 genes: SLC75A1, ATL3, SDF2L1, ZNF583, POLR3C, RPN1, YDJC, ABI3, DESI2, GALK1, TMEM178A, NOC3L, AS3MT, PLAC8, THOC5, SPCS3, AP3S2, GFM1, PGAM1, TRAPPC13, GUSB, RSU1, NOL9, PAPSS2, SCIN, NFKBIE, CHLSN, MRPS25, UTP25, ISG20L2, DYNC2I2, PES1, BID, GTPBP8, BET1, NOSTRIN, CEBPZ, BLOC1S2, TEX2, ERMARD, GPT2, PCCA, AAGAB, SSR2, GPR180, MRPL12, NPC2, PRAG1, LMAN2, TRMT6, KLHL23, TXNDC15, GMPPA, MAPKAPK3, GTF3A, CCNQ, APIP, WDR73, DTX4, CBLN3, AFAP1, MAP3K20, FANCM, MTG1, MTF2, SCO1, MAPRE2, ZNF266, PYCARD, NEBL, CISD1, LUC7L, IFT38, FASTKD4, MAOA, SURF6, ALDOA, G3BP1, PARL, UBFD1, CDADC1, ELANE, ABRAXAS1, COMMD10, AHCY, CHST14, ZNF706, POLR3E, AGPAT5, GCNT3, CASP7, CARD9, WDR77, NAA50, SEL1L2, MRPS35, CITED2, DDX52, TAMM41, SSR1, ERLIN1, EIF6, FAM149B1, CUL5, NIPSNAP3A, DDX20, MDH1, PFKP, APEX1, TMEM97, EEF1B2, ERP44, PLA2G4D, TMEM186, ELP2, QARS1, ATP6AP2, DBI, MYG1, BLOC1S4, ENOPH1, RASSF4, DHX37, KIAA0825, CTSZ, ERCC8, SMIM40, CHCHD4, SIGLEC5, SNUPN, DCPH1, PLAA, SFXN4, TNS3, RABEPK

IVANOVA_HEMATOPOIESIS_LATE_PROGENITOR
Genes in the expression cluster 'Late Progenitors Shared': up-regulated in hematopoietic late progenitor cells from adult bone marrow and fetal liver. Source: Excel Table 2S: Expression Cluster=Late Progenitors Shared. Study organism: Mus musculus.
518 genes: ABCA9, ABCB4, ABCB7, ABCD2, ABHD5, ABR, ACER3, ACOT9, ACP1, ADRM1, ADSS1, ADSS2, AGPS, ALAD, ALAS1, ALDH1A1, ALDH3A2, ALDH3B2, ALG8, ANKRD12, ANKRD22, ANKRD28, ANKRD46, ANXA2, ANXA3, AP1S2, AP3S1, AP5M1, APEH, API5, APOO, APP, ARPC4, ARRDC1, ART2BP, ASAP1, ASB1, ASCC2, ASF1B, ATAD5, ATF6, ATP6V0B, ATP6V0E1, ATP6V1C1, ATP9B, ATRN, ATXN10, BAG2, BAZ1A, BCAP29, BCL2L15, BIRC5, BLVRB, BMP2K, BSG, BTLA, BTNL9, C18orf32, C19orf38, C1orf162, C1QTNF12, C5orf22, C5orf63, C7orf57, CA1, CABLES2, CAMKMT, CASP1, CCDC102A, CCDC127, CCDC88B, CCL15, CCNB1, CCNC, CCR1, CCR2, CD300A, CD33, CDC123, CDC25B, CDC37L1, CDC42, CDC6, CDK5, CEMIP2, CENPP, CEP350, CERS6, CES2, CETN3, CGN, CHAC1, CISD1, CISD2, CKAP2L, CKLF, CLDN15, CLEC10A, CLEC12A, CLINT1, CLP1, CLPTM1L, COA5, COL5A1, COMMD5, CPNE8, CPOX, CPTP, CRYBG2, CSF2RB, CSGALNACT2, CSNK1G3, CTSB, CTSC, CTSG, CTSS, CX3CR1, CXADR, CYBB, DAD1, DAP3, DAPL1, DERA, DFFB, DHRS7, DHX35, DHX8, DNA2, DNAJB3P, DNMT3L, DOCK10, DOK3, DRAM1, DUSP11, EAF1, EAPP, EEF1D, EHD2, EIF2S1, ELMOD1, ELOVL7, EMC6, EMILIN2, ENO1, ERI1, ERMAP, ERO1A, ESCO2, ESPL1, ETF1, EVI2A, EXOC5, EXOC6, EXT1, F10, F13A1, FAABTP, FAM107B, FASTKD2, FBXO33, FCGR1A, FCGR2B, FDPS, FERRY3, FGFRL1, FGL2, FIGNL1, FNDC3B, FNIP1, FTH1, FTSJ1, FUT4, G6PD, GAK, GAL3ST2, GALNT10, GAREM1, GAS7, GATC, GBE1, GDA, GDF3, GDI2, GET3, GGA2, GGNBP2, GHITM, GID8, GIN1, GLRX, GMCL1, GMIP, GMPS, GNA15, GPC1, GPHRA, GPN2, GPR101, GPR135, GPR160, GSR, GTSF1, H1-5, HADHB, HARBI1, HAVCR1, HAX1, HBS1L, HCFC2, HCK, HCST, HDC, HECTD3, HECTD4, HLA-DMB, HM13, HMBS, HNRNPLL, HP, HPF1, HPSE, HSD11B1, HSPBAP1, HSPH1, HVCN1, ICAM4, IDH1, IFI30, IFRD2, IGLL5, IL13RA1, IL33R, INSIG2, INTS4, IPCEF1, IPMK, IRF8, ITGA1, ITPA, KATNB1, KATNBL1, KCNJ2, KCNQ3, KCTD14, KCTD7, KGD4, KIF1B, KLF1, KLHDC2, KLHL32, KPNA1, L3MBTL2, LAMTOR3, LAMTOR4, LCE3B, LEFTY1, LGALS12, LHFPL2, LIN9, LMAN1, LPCAT2, LRRC20, LTA4H, LTB4R, LY86, LYRM9, LYST, LZIC, MAGOH, MAP1A, MAP2K1, MAP2K4, MAP3K13, MAPK1, MAPK7, MASTL, MCM2, MCMBP, MEAF6, MED7, MET, MGAM, MINPP1, MIR223, MOB3A, MPEG1, MROH6, MRPL16, MRPL50, MRPS6, MS4A6A, MSMO1, MT1F, MT1X, MTFP1, MTFR1, MTHFD1L, MTUS1, MTX2, MYCBP, MYO5C, NADSYN1, NAPA, NAPG, NCAPG2, NCOA4, NDUFV1, NECAP2, NEK3, NEURL1, NFIB, NFU1, NIN, NPTN, NRP1, NSD3, NSDHL, NUCB2, NUF2, NUP205, NXPE4, OAT, OPTN, ORC4, ORMDL2, OSGEPL1, OSTF1, OSTM1, PABIR1, PACSIN2, PBK, PGP, PHF10, PHF5A, PIEZO1, PIN1, PITPNB, PITRM1, PLEK, PLEKHF2, PLIN2, PLIN5, POLD1, POMK, POT1, PPIL1, PPP2CB, PPP2R1B, PPP4R3B, PRADC1, PRDM10, PRDX3, PRELID3B, PRKAR2B, PRSS16, PSMC1, PSMC6, PSTPIP2, PTCD3, PTGR1, PTPRO, PUS7L, QPCTL, R3HCC1L, RAB31, RAB32, RAB3C, RAB44, RAB7A, RABGAP1L, RAG1, RAP1A, RARB, RBM44, RCC1, REEP1, RFESD, RFWD3, RGCC, RGS10, RGS9, RHOA, RNASEH2B, RNF115, RNF130, RNF41, RNMT, RPAIN, RPE, RRM2, SAP30, SAT1, SAV1, SAXO2, SDCCAG8, SEH1L, SELENOI, SELL, SEMA4D, SEPTIN8, SERBP1, SGK3, SGMS2, SKIC8, SLBP, SLC12A4, SLC14A1, SLC15A4, SLC22A4, SLC25A21, SLC25A33, SLC25A51, SLC31A2, SLC33A1, SLC35A3, SLC35E1, SLC38A5, SLC39A3, SLC45A3, SLC49A4, SLC71A1, SLFN12, SLPI, SMAP1, SMIM30, SMIM45, SNTB1, SNX1, SOAT1, SORL1, SP6, SPC25, SPHK1, SPIRE1, SPOPL, SPRING1, SPTLC2, SRSF1, SSH1, ST7L, STAMBPL1, STX11, SVIP, SYNRG, SZRD1, TACC1, TACSTD2, TADA2B, TANGO2, TASL, TASP1, TENT5A, TENT5D, TFRC, TIFA, TIPE2, TK1, TLK1, TLR1, TM9SF1, TMED2, TMED3, TMEM14C, TMEM156, TMEM165, TMEM167A, TMEM216, TMEM248, TMEM33, TMEM43, TMEM50B, TMX4, TRAPPC2L, TREX2, TROAP, TSPAN33, TSTD3P, TTC13, TTC7A, TTC9C, TTR, TVP23B, TWF2, TXNDC12, TYROBP, TYW2, UBAP1, UBE2Q1, UBE2V2, UBE2W, UBTD1, UBXN2A, UFC1, UGDH, UGGT1, UMAD1, UROD, USF1, USP14, USP24, USP45, USP46, VMA21, VPS8, WAPL, WBP11, WDR7, WEE2, WNT4, WRN, XPNPEP3, XPO5, XRRA1, YAE1, ZBTB18, ZCCHC8, ZEB2, ZMYND12

IVANOVA_HEMATOPOIESIS_MATURE_CELL
Genes in the expression cluster 'MBC Shared': up-regulated in mature blood cell populations from adult bone marrow and fetal liver. Source: Excel Table 2S: Expression Cluster=MBC Shared. Study organism: Mus musculus.
298 genes: CCND3, TMEM255A, TRAK2, AMPD3, GPX4, USP46, STK17B, COLEC12, ZBBX, CCNA2, GTPBP2, NR3C1, CIRSR, ADGRE4P, SLC7A8, CLDN4, MMP8, FBXO34, DAAM1, RAD51C, TSPAN8, ARHGAP19, TSPAN17, BMPR1A, BMP2K, SLC1A5, RAB43, TLCD4, WDR26, CCP110, TLR6, TMX1, MINDY2, C3, ST3GAL5, ADD1, CHP1, PPBP, TPRG1L, NAT9, PRPF18, GPATCH1, SDCBP, RAB11FIP4, MPP1, SCD, C3orf62, DIO3OS, AP2A2, RIOK3, SLFN12, GTF2A1, CAST, EPS15, MCUB, GOLIM4, SH3TC2, PGLYRP1, ADGRE1, GUCD1, SLC25A38, SLC66A2, STAB2, UPB1, LRRC28, STX2, BMERB1, MIMS2, SGO2, PICALM, ERGIC2, TMCC2, DERL2, SERTAD2, FYB1, ARL2BP, RAB24, YPEL5, NINL, FGR, M1AP, SLC71A2, FPR1, TRIM59, SLC25A44, LILRB1, COPS3, HSPA4L, USP7, STX17, OTUD5, LAMP2, LIMS1, ZNF740, PLA2G2F, TFDP2, TCP10L, EIF5A2, TCP11L2, TRIM56, RBMS1, ATP6V0A1, MKRN1, PLCB1, RHD, SACM1L, KLF3, MAP4K5, LBR, CDKN2D, CDR2, LNPK, BPGM, ARLN, MOSPD1, OTUB2, CDCA3, SPTB, IFIT1B, EHBP1L1, C11orf24, AGFG1, BTNL10P, ACP1, MXI1, SLC25A37, CTSB, CTSH, SNCA, RHAG, HTATIP2, C1QB, COXFA4L3, GPCPD1, GRINA, XPO7, SERINC5, CPEB4, ACTA2, PLBD1, CMAS, IL33, TNRC6B, AAK1, ALAS2, SCRN3, P2RY13, RAB6A, SOWAHA, E2F2, TMEM9B, USP32, PITHD1, MOB2, TCEA1, DCAF10, MTF1, DEDD2, TMPO, TMCC1, ITGB2, TAPT1, PAQR9, LYVE1, SMOX, GCNT1, CPD, ENDOD1, ST3GAL6, CLIC6, ACP5, UBAC1, HERPUD2, LPCAT1, PPOX, SUPT4H1, PPP3R1, SYAP1, ADIPOR1, CDK8, SNX13, ESYT2, ATP8A1, LGMN, SERTAD3, TM4SF4, DEGS1, SRI, DGKH, CMAHP, SYNJ1, SLC40A1, SLC11A1, MXD1, NUDT4, EPOR, PIGQ, TENT5C, MTSS1, USP25, MTHFD2, UBLCP1, LMTK2, ABCB6, FN3K, ARL6IP1, SPECC1, RFFL, INTS6L, BNIP3L, ATG4A, RNASE3, RNF19A, GYPA, NHSL2, CELA1, WFDC21P, ACSL1, MARCHF2, GRIPAP1, RELCH, NAAA, STX11, CCDC142, SEMA6B, GADD45A, RNF11, KDM7A, PTDSS2, TRIM48, MGST3, GABPB2, FPR2, CDC42EP3, HEBP1, MARCHF8, MRC1, LAMP1, PIK3CB, SLK, PC, CMTR1, SPDL1, KEL, HEMGN, NIPA2, RMC1, STRADB, NOCT, ASNS, EGFR, CD226, FAM220A, IFT80, CD14, RBFOX3, AP5S1, ATP6V1E1, C1GALT1, ITGAM, MACIR, TMEM170A, HACE1, COL1A1, HECTD1, ANKRD9, G2E3, CDKN3, RNF141, ANO10, HAGH, TBCEL, HYCC1, C1S, PRC1, SPTA1, WIPI1, KLF11, SLC66A3, PI4K2B, DCK, CYBB, ADGRL3, HGSNAT, MREG, SLC22A23, ABCA13, CES1, GAPVD1, ETFRF1, RNF167, SLC30A10, NXPE2, SLC4A1, SLC16A1, STMP1, THBS1, SMIM5

IVANOVA_HEMATOPOIESIS_STEM_CELL
Genes in the expression cluster 'HSC Shared': up-regulated in hematopoietic stem cells (HSC) from adult bone marrow and fetal liver. Source: Excel Table 2S: Expression Cluster=HSC Shared. Study organism: Mus musculus.
196 genes: RILPL1, ZC3H12C, RFPL4B, ARHGAP32, PTPRK, ABCC12, MYCBP2, IL36A, DNMT3A, SKIL, CYP2D6, VPS37A, DNAJC21, SREK1, FAM110B, S100A5, TRIM9, SOCS5, SELENBP1, CCDC136, SLC35F1, ITGA3, ASH1L, HNRNPR, SEMA4C, DYDC1, KIF5A, NFIX, PDF, ARL4C, CXCL14, GEM, EGR1, COL4A1, PCK1, VAMP2, LPAR4, INPPL1, EFNA3, CLPS, CHN1, NFKBIA, MEX3A, CHRNB1, GATA3, PAIP1, NTRK3, DDIT4, PEX11A, IFT81, RASD1, AGXT, CYP2E1, FLT1, DNAJB13, EMP1, CHRNA6, ZBTB37, EMCN, ARHGAP42, PPP1R9A, MISFA, IGLV1-50, PRCD, GAPDHS, JUN, PTGR1, VLDLR, PDZD2, SOS1, JADE1, HOOK1, PRKACB, PEAK1, PDC, ZRSR2, CTNNAL1, SV2A, ZDBF2, MAFF, FRMD8, FAM181B, NRXN1, ARHGEF28, SYN2, RBX1, HOXB2, NKAIN3, SEPTIN3, GATAD2A, USP34, SGSM1, TRIM61, SMC5, LRRTM4, PKD2, TSPAN13, KLHL26, ENG, USP38, IQGAP2, SIAH2, GNL1, ZCCHC7, PRRG4, PARD6G, TSPAN6, MSI2, LAPTM4B, SERPINB8, SMAD7, WNT6, RBBP6, IGDCC4, FBXW12, POLR2A, KCNJ6, CERS4, TCTN2, HYAL1, DUSP5, CDK14, TBXA2R, TGOLN2, IFIH1, FAM168B, NFATC2, NSD3, COBLL1, SEMA3D, SLIT2, ETV1, ABCB1, IFI44, ZXDB, RPS6KA3, NRXN3, CDIP1, SLC23A2, PRKCE, WWC2, SCAF11, CAMTA1, ITGA9, MIRLET7A1, PGLYRP2, GLB1L, PRKG1, ROBO4, NR4A2, DEF8, NFKBIE, PALMD, PITPNC1, CCAR1, SEC14L3, MARCHF9, KCNK15, CCL19, THA1P, PYGM, PDE4B, SLC41A1, LRRC49, MYO10, SMARCA2, SLC16A5, BCL2L11, LYPD1, SASH1, PLAC8L1, REST, NKX2-8, COL18A1, ITIH5, FUNDC2, NR4A1, NCOA2, TCF4, ZMYND8, BAALC, ETV3, CD164L2, ESR1, RBM28, CCDC185, CPXM1, CPSF2, FOXB2, MEF2D, SAMD10, ZC2HC1A, TCF25, SYT11, SLC25A30, SULT4A1

IVANOVA_HEMATOPOIESIS_STEM_CELL_AND_PROGENITOR
Genes in the expression cluster 'HSC and Progenitors Shared': up-regulated in hematopoietic stem cells (HSC) and progenitors from adult bone marrow and fetal liver. Source: Excel Table 2S: Expression Cluster=HSC and Progenitors Shared. Study organism: Mus musculus.
578 genes: ABCB1, ABCB11, ABCC1, ABCF2, ABI2, ABL1, ACAD8, ACAD9, ACADL, ACOT2, ACSF3, ACSM1, ACTR3B, ADA, ADGRG1, ADGRL4, ADRB3, AFAP1L1, AGBL1, AGO1, AKAP6, AKR1B10, ALDH5A1, ALKBH6, AMER1, AMIGO2, ANKRD37, ANXA10, AP5Z1, APOA5, ARHGAP32, ARHGAP35, ARHGEF17, ARHGEF2, ARHGEF5, ARL3, ARL5B, ARMC10, ARMCX2, ARMH3, ARPP19, ART1, ASAH2, ASCL1, ASRGL1, ATF6B, ATP1B2, ATXN3, AVEN, AVPI1, BAZ1B, BCL2, BCL2L14, BEND4, BFAR, BNIP5, BOD1, BPHL, BRF2, BSN, BTC, BYSL, C1orf21, C21orf91, C2CD2, C4A, CA13, CALR, CAMK2A, CAND2, CAPSL, CARMIL2, CASP8, CBFA2T2, CBFA2T3, CCAR1, CCAR2, CCDC85B, CCDC90B, CCDC93, CCND2, CD27, CD93, CDK9, CEACAM4, CEBPZ, CEND1, CENPM, CEP170B, CEP68, CFAP54, CHCHD6, CIBAR1, CLASRP, CLCA2, CLDN8, CLEC14A, CLIP4, CNOT1, CNRIP1, COA7, CORO2A, CPEB1, CRACD, CREM, CRTC1, CSN1S2AP, CSRNP1, CTBP2, CWF19L1, CYP4V2, CYSLTR1, DAG1, DAGLA, DAPK1, DCBLD1, DDX11, DENND2D, DEPTOR, DHDH, DHTKD1, DICER1, DIP2C, DISP1, DLG3, DLL1, DNAJB9, DNAJC1, DNAJC2, DNMT3B, DUSP12, DUSP7, DVL3, EARS2, ECPAS, EDIL3, EFNA1, EGLN3, EID2, ELOVL6, EN2, ENAH, ENDOU, ENTREP3, EPB41L4B, EPRS1, EPYC, ERGIC1, ESAM, ETV6, EVA1B, EXOC3L2, F2RL3, FAAP20, FABP9, FADS2, FAM43A, FASN, FBLN2, FBXL19, FBXO21, FBXW11, FBXW12, FCHSD2, FGD5, FGF10, FGF18, FIRRE, FKBP1A, FKBP3, FLNB, FLT3, FNBP1L, FNBP4, FOXB1, FSTL5, FUT8, FZD6, FZD8, GABPA, GABRB2, GADD45B, GALNT11, GARIN5A, GATA2, GCAT, GEMIN5, GIMAP5, GIMAP6, GJA1, GLIS2, GLYCAM1, GNAS-AS1, GNAZ, GOPC, GPN1, GPR15LG, GPR62, GPRASP2, GPX5, GRP, GSTK1, GSTM5, GTF3C6, GUCA1B, GULP1, GZMH, HDHD5, HEPHL1, HES2, HIC1, HIC2, HINT2, HLA-B, HMGA2, HMGN5, HMOX2, HNRNPA1L2, HNRNPU, HOXA4, HOXA6, HOXA9, HP1BP3, HS1BP3, HSD3B7, HSPA1L, HSPA4, HTR2A, HUWE1, IFT22, IFT46, IFT56, IGF2BP1, IL11RA, IL12RB1, ILDR2, INO80E, INSR, INTS12, IP6K1, IPO4, IRAK1, IRF2BPL, ISLR2, ITGA6, ITGB4, ITGB8, ITPR1, IVNS1ABP, KANK2, KAT2A, KAZN, KCNC1, KCND3, KCNJ14, KCNMB1, KCTD1, KDELR1, KHDRBS3, KIAA1549, KIAA1671, KIF3A, KIFAP3, KIFBP, KIT, KLF12, KLF4, KLHL3, KRABD3, KREMEN1, KRT10, KRT18, L3HYPDH, LATS2, LDHD, LGALS3BP, LGI4, LHPP, LIMD2, LINGO3, LIX1L, LRATD2, LRRC1, LRRC58, LTBR, MAGI2, MAMDC2, MAN2A2, MAP1S, MAPK6, MATK, MBTD1, MCCC1, MCM8, MDGA1, MEAF6, MED11, MEIS1, MFNG, MGAT3, MICAL2, MIDN, MIER2, MIGA1, MIPOL1, MIR191, MISO1, MLEC, MLLT6, MLXIPL, MMP23B, MN1, MPL, MPPED2, MPRIP, MRPL19, MSI2, MTF2, MTMR10, MTOR, MUC1, MUS81, MXD4, MYCN, MYH1, MYLK, MYORG, NAA25, NALF1, NAP1L3, NAV1, NAXE, NCAM2, NCS1, NDN, NEK6, NELL1, NIPSNAP1, NKAIN1, NKAPD1, NLRP4, NOP14, NOP58, NORAD, NOXO1, NPL, NPM1, NPPC, NRG4, NRGN, NSG1, NT5C3B, NTRK3, NUFIP1, NWD2, OCRL, OS9, OSBPL3, PAFAH2, PAIP2B, PARM1, PCDH7, PCED1A, PCMTD1, PCP4L1, PDCD4, PDCD6IP, PDRG1, PEAK1, PEMT, PER2, PEX1, PGM1, PGPEP1, PGRMC1, PHC1, PHF3, PHPT1, PIK3IP1, PITPNM2, PKP4, PLAC9, PLEKHA3, PLEKHA5, PLEKHF1, PLPPR2, PLPPR3, PLSCR1, PLXDC2, PNPLA6, POC5, POGK, POMGNT2, POU2F2, PPIC, PPIL4, PRDM5, PRKCE, PRKCH, PRR5, PRRC2C, PRSS12, PRSS8, PRTG, PSKH1, PSMC5, PTGDS, PTGER3, PTOV1, PTPDC1, PTPN20, PTPRCAP, PTPRM, PTX4, PUSL1, QSER1, QSOX1, RAB26, RAB37, RAB38, RALGAPB, RAPGEF5, RASSF2, RBBP9, RBMY1F, RBPMS, RCN2, REPIN1, RET, RHBDD2, RHOBTB1, RHOBTB3, RLIM, RMND1, RNF125, RNF138, RNF152, RNF217, RPS25, RPUSD4, RRP1B, RS1, RUNX2, RWDD3, SARAF, SCN8A, SEMA5B, SEPTIN1, SERPINF1, SESTD1, SFI1, SFR1, SH2B1, SH2B3, SH3PXD2B, SHFL, SIAE, SIGIRR, SLA2, SLC12A7, SLC17A5, SLC1A1, SLC25A36, SLC35F2, SLC39A6, SLC43A2, SLC4A1AP, SLC4A8, SLC50A1, SLC5A6, SLC7A6, SMAD1, SMAD5, SMAD9, SMARCC1, SMIM11, SMO, SMS, SMYD5, SNAPC1, SNORD8, SNRNP200, SNX30, SOD2, SOX4, SPACA9, SPART, SPMIP10, SPOCK2, SPRED1, STAMBP, STOX2, STXBP1, SUFU, SYDE1, SYDE2, SYNGR1, SYT11, SYTL4, TACR2, TAF1D, TAF4B, TAMALIN, TAMM41, TAOK3, TBC1D16, TCEA2, TCERG1L, TCTN1, TEK, TERF2, TES, TFPI, TGIF1, THSD1, TIPE1, TLE4, TLE6, TMEM106C, TMEM135, TMEM176B, TMEM201, TMSB10, TMTC2, TNFSF10, TNIK, TNNI1, TP53I11, TP53RK, TPK1, TRIM32, TSKS, TTC21B, TTC22, TTC27, TTC9, TTPA, TYMP, UBA52, UBASH3B, UBE2E2, UQCC1, USH2A, USHBP1, USP2, USP28, USP30, USP40, VEGFB, VTA1, VWA8, WDR19, WDR72, WNT11, WNT6, XXYLT1, YJU2, YLPM1, ZBTB10, ZBTB38, ZCCHC3, ZMIZ1, ZMYM4, ZNF12, ZNF136, ZNF22, ZNF260, ZNF326, ZNF486, ZNF503, ZNF521, ZNF629, ZNF704, ZNF787, ZNF827, ZPBP, ZXDB, ZYG11B

IVANOVA_HEMATOPOIESIS_STEM_CELL_LONG_TERM
Genes in the expression cluster 'LT-HSC Shared': up-regulated in long term hematopoietic stem cells (LT-HSC) from adult bone marrow and fetal liver. Source: Excel Table 2S: Expression Cluster=LT-HSC Shared. Study organism: Mus musculus.
221 genes: FAM168A, CEROX1, ZMYM6, RBP1, SKI, VNN1, SPRR1A, NSRP1, CEACAM21, ZDHHC17, SRGAP3, ANGPT1, GM2A, DOCK9, PRRT3, DYRK4, EGR3, RNF151, IGHE, PLXDC2, CBX7, GAA, TSBP1, LRCH4, VDR, FAAH, MSH6, TWIST2, SIX5, GBP6, ELAVL4, ARHGEF10, LHX9, PRRX1, ANKS1B, IGF1R, ADCY9, PROCR, NPY1R, GPRC5B, MAP7, CBX6, ZNF260, UTRN, CLIP4, ST8SIA4, XBP1, AKAP9, EFNB2, FSTL1, AQP4, GLA, NFE2L3, CEACAM4, LAMB2, ZAN, IFT122, PIERCE1, CHIC1, DOCK8, MBOAT2, HOXA10, JAM2, MGA, TUBA3D, ADGRD1, MECOM, DSG2, SPATA7, HM13, GDAP1, KRT27, LPP, SMYD3, FOXN3, PCDH9, EPB41L2, MAST2, LCE1B, SMIM17, ZKSCAN2, KDF1, GARIN5A, RAB33A, FLRT3, IFT43, POFUT3, HES1, TRAF1, P2RX4, CHST2, ZRANB1, BMP8A, ABLIM1, BACE2, RASAL2, SLC6A15, SYNPO, AK1, BCL9L, TMEM144, SYN2, CCSER1, EXT2, MARCHF10, BEND5, STARD6, LDHAL6B, NT5DC3, PRDM1, EPHA5, PCDH1, RRAS, ZNF467, EFNA4, NMT1, PEBP1, DUSP15, PLN, EYA2, TTLL7, NBEA, ZNF784, STX1B, LIX1L, CAVIN3, ZNF354A, DNM1, ZFP1, PLSCR4, FGF19, KIF6, PTPN21, KAZALD1, RHOQ, IL4, ZFP92, PHLPP1, LACTB, ADGRL1, LDB2, TNS1, SCP2D1, HOXA5, HP1BP3, TINF2, HAVCR1, CASTOR2, COL18A1, TTYH1, DCAF6, ZKSCAN1, CSAD, PCGF2, TCF7L1, LGI3, SLC9B2, CLEC2L, ADAM22, CNTN1, MYOM1, CCDC71, PROX1, RORA, UFSP2, SRGAP1, FKBP7, MET, C9orf152, ZBTB39, OCLN, ADARB1, PTPRZ1, HLF, PRDM16, SCARF1, CCDC112, SCAPER, SETBP1, SLC12A2, ZNF484, CLDN3, BICC1, CCL27, PRR16, TIE1, CCM2L, SLTM, FILIP1, CILK1, MAP2K6, ATXN1, PADI6, CRIM1, HBEGF, RCC2, JAG2, HOXA3, JAM3, CYP2J2, ARFRP1, TNFRSF8, SLC16A9, CGNL1, ANKZF1, SHROOM3, GNAS, CACNA1C, ELAPOR1, BKGD, MYO5C, LARGE1, FMN2, RORC, NAA30, HSD3B2, PCLO, LCA5, KRT7, GJD2, KNDC1

IVANOVA_HEMATOPOIESIS_STEM_CELL_SHORT_TERM
Genes in the expression cluster 'ST-HSC Shared': up-regulated in short term hematopoietic stem cells (ST-HSC) from adult bone marrow and fetal liver. Source: Excel Table 2S: Expression Cluster=ST-HSC Shared. Study organism: Mus musculus.
24 genes: APC, NCOA6, CHST7, C9orf50, PDE1A, BCLAF1, BPNT2, PRKCA, MATR3, PKP1, HIRIP3, PRRG1, ZC3HAV1, RSPH10B, ERBIN, UBXN10, RDM1, SLC5A12, BPTF, MPHOSPH9, KIF16B, DNTT, TSPAN1, SENP6
